Phenotype: Delayed menarche
Species: Homo sapiens
Database: Human Phenotype Ontology gene annotations
Description: First period after the age of 15 years.
Identifier: HP:0012569
Synonyms: Delayed start of first period
Parent terms: is a Abnormality of the menstrual cycle; is a Delayed puberty

Genes with this phenotype in their diseases (25):
- ALMS1 (ALMS1 centrosome and basal body associated protein): Alström syndrome (ORPHA:64, very rare)
- BRAF (B-Raf proto-oncogene, serine/threonine kinase): Noonan syndrome (ORPHA:648, occasional)
- CBL (Cbl proto-oncogene): Noonan syndrome (ORPHA:648, occasional)
- DNM1L (dynamin 1L): DNM1L-related encephalopathy due to mitochondrial and peroxisomal fission defect (ORPHA:330050, occasional)
- FSHB (follicle stimulating hormone subunit beta): Isolated follicle stimulating hormone deficiency (ORPHA:52901, very frequent)
- GHR (growth hormone receptor): Laron syndrome (OMIM:262500)
- HROB (homologous recombination factor with OB-fold): Ovarian Dysgenesis 11 (OMIM:620897, 2/3)
- KRAS (KRas proto-oncogene, GTPase): Noonan syndrome (ORPHA:648, occasional)
- LMNA (lamin A/C): Hutchinson-Gilford progeria syndrome (ORPHA:740, frequent)
- LZTR1 (leucine zipper like post translational regulator 1): Noonan syndrome (ORPHA:648, occasional)
- MRAS (muscle RAS oncogene homolog): Noonan syndrome (ORPHA:648, occasional)
- NRAS (NRAS proto-oncogene, GTPase): Noonan syndrome (ORPHA:648, occasional)
- PEX10 (peroxisomal biogenesis factor 10): peroxisome biogenesis disorder 6B (OMIM:614871, 1/1)
- PTPN11 (protein tyrosine phosphatase non-receptor type 11): Noonan syndrome (ORPHA:648, occasional); LEOPARD syndrome 1 (OMIM:151100)
- RAF1 (Raf-1 proto-oncogene, serine/threonine kinase): Noonan syndrome (ORPHA:648, occasional)
- RASA2 (RAS p21 protein activator 2): Noonan syndrome (ORPHA:648, occasional)
- RIT1 (Ras like without CAAX 1): Noonan syndrome (ORPHA:648, occasional)
- RRAS (RAS related): Noonan syndrome (ORPHA:648, occasional)
- RRAS2 (RAS related 2): Noonan syndrome (ORPHA:648, occasional)
- SLC25A13 (solute carrier family 25 member 13): Citrullinemia type II (ORPHA:247585, occasional)
- SOS1 (SOS Ras/Rac guanine nucleotide exchange factor 1): Noonan syndrome (ORPHA:648, occasional)
- SOS2 (SOS Ras/Rho guanine nucleotide exchange factor 2): Noonan syndrome (ORPHA:648, occasional)
- SPRED2 (sprouty related EVH1 domain containing 2): Noonan syndrome (ORPHA:648, occasional)
- STUB1 (STIP1 homology and U-box containing protein 1): Autosomal recessive cerebellar ataxia due to STUB1 deficiency (ORPHA:412057, very rare)
- ZMPSTE24 (zinc metallopeptidase STE24): Hutchinson-Gilford progeria syndrome (ORPHA:740, frequent)
